microRNA set: BOLA2B
Species: Homo sapiens
Database: miEAA, miRTarBase mature

microRNAs (1):
- hsa-miR-26b-5p
